GO term: rixosome complex
Species: Schizosaccharomyces pombe
Database: Gene Ontology annotations
Description: A conserved RNA endonuclease complex required for spreading and epigenetic inheritance of heterochromatin. The rixosome contains six unique subunits: three structural subunits (Crb3, Rix1, and Ipi1) which form the core of the complex, and three catalytic subunits (the endonuclease Las1, the polynucleotide kinase Grc3, and the AAA-type ATPase Mdn1), which are involved in the processing of ribosomal RNA precursors. All subunits are essential for viability and are conserved from yeast to mammals, including humans.
Identifier: GO:0120330
Parent terms: is a endoribonuclease complex
Aspect: cellular component
Evidence codes: IBA biological aspect of ancestor; IDA direct assay; IPI physical interaction; TAS traceable author statement

Genes annotated directly (6):
- crb3 (rixosome complex WD repeat subunit Crb3): part of, IDA PMID:21385875; IBA
- grc3 (polynucleotide kinase Grc3): part of, TAS PMID:37921038
- mdn1 (midasin): part of, IPI with wdr74 PMID:27667686
- rix1 (ribosome biogenesis protein Rix1): part of, IDA PMID:21385875; IPI with rix1 PMID:27667686
- ipi1 (rRNA processing protein Ipi1): part of, IDA PMID:21385875; IBA
- las1 (rixosome complex/ Las1 complex endonuclease Las1): part of, TAS PMID:37921038
